MTOR human kinase ARCHS4 coexpression
Homo sapiens, Enrichr library ARCHS4 Kinases Coexp

Set type: genes whose expression correlates most with the named gene across public RNA-seq samples
Resource: http://amp.pharm.mssm.edu/archs4

Genes (299):
SMARCD2, DHX9, IPO7, CNOT3, SERBP1, ANAPC1, ESPL1, TNPO2, CHD4, TRAP1, BRD2, ARHGAP35, PLXNA1, DYNC1H1, KDM1A, CDC25A, SMARCD1, DDX42, PRKDC, POLR1A, MYBL2, PRRC2B, LONP1, CANX, SSRP1,
UBR5, CKAP5, LMNB2, ZFP91, LMNB1, FAM168B, BLTP2, CBS, LARP1, SETD1A, U2AF2, HERC2, UBFD1, TRIM28, SLC1A5, MKI67, PIEZO1, FLII, USP19, RECQL4, CIT, EIF4H, CDC42BPB, MCM3AP, AHCY,
MDC1, CHAF1A, STIP1, ZNF768, EIF3B, HTT, RBM12, TNPO1, CAD, MAML1, SMC1A, HNRNPL, SF3A1, SPINDOC, RFWD3, ATXN7L3, NOL6, NSD1, RANGAP1, HASPIN, INCENP, PRPF19, MTA2, HDLBP, ZDHHC5,
BAZ2A, UGGT1, XPO7, TBC1D16, MAZ, TAOK2, VCP, DHX38, RNF40, DIDO1, USP5, YBX1, LRPPRC, ATP2A2, RAD23B, SMG5, AP2B1, MYBBP1A, UBE3C, GLYR1, POM121, NPLOC4, EIF3C, TCOF1, HYOU1,
ZBTB12, PDCD11, SNRNP200, GATAD2A, INTS1, AHCTF1, NMT1, ATAD3A, KDM5C, ANKRD52, NOMO1, PRPF8, CPSF7, PRR12, UBAP2L, AFG3L2, CHERP, CALR, RABL6, PPP6R1, ACIN1, TCF20, SEC16A, SLC4A2, TTLL12,
HMGXB3, URB2, ECPAS, TCF3, SLC7A1, HUWE1, WDR5, HIRA, CAPRIN1, RRP1B, MED12, NACC1, POLG, DDX54, KIFC1, SRRM2, DVL1, NCAPG2, DDX23, ITPR3, PARP1, TRRAP, GTF2I, SRRT, SCRIB,
FOXK2, TAF15, CLTC, CMTR1, KHSRP, NCAPD2, HNRNPU, FANCA, ZNF598, PTBP1, RANBP2, NOP14, ZC3H7B, KPNB1, FOXM1, HNRNPAB, SND1, TFDP1, ZNF664, ABL1, SREBF2, SPEN, CABIN1, UBA1, PPM1G,
ACLY, BOP1, IPO4, UPF1, CARM1, PIP5K1A, RPTOR, MAST2, ICE1, NUP205, TICRR, CLUH, MCM2, ASXL1, HDGF, EDC4, LARS2, NOP9, PRRC2A, ETF1, CDK12, URB1, SF3B3, STK35, SYMPK,
MLEC, UBQLN1, FASN, STRN4, PCNX3, VPS13D, WNK1, CPSF1, MFN2, CHD8, EEF2, NSD2, SF3B2, RCC2, SENP3, BAG6, HECTD1, SLC39A7, AARS1, NEURL4, SMARCC1, HNRNPUL1, NUMA1, SF1, REXO1,
SCAF1, TRAPPC10, AMBRA1, CLPB, RPL4, ADAR, GTF3C1, PLCG1, IPO5, DAG1, UBA2, NUP153, ATXN2L, ILRUN, NFE2L1, MCM4, KMT2D, ACACA, HSPA9, MTA1, ENTR1, UBR4, HNRNPUL2-BSCL2, ICMT, NUP210,
LDB1, SRCAP, TIMELESS, SUPT6H, TRAF7, CNOT1, MPRIP, POLE, UBTF, SFPQ, KDM3B, PTPN11, SBF1, INPPL1, FBXL19, MOGS, HCFC1, PSMD3, VARS1, NUFIP2, CCAR2, TASOR2, NOC2L, DAZAP1, EIF4B,
XPO5, NUP188, USP24, DDB1, DLST, IRAK1, RALGAPB, TRIP12, SRSF1, GBF1, PABPC4, NELFB, SMPD4, GANAB, DIAPH1, AP3D1, DHX37, SPAG5, NR2C2, HEATR1, PES1, ILF3, NSUN2, EIF4G1
